Organism: Homo sapiens
Source: Enrichr
Each entry lists genes mapped to variants associated with a trait.

Dupuytren Contracture: EPDR1, DUXA, TIMP2, WNT2, EIF3E
Myopia: MIPEP, CTNND2, ZNF831
Restless Legs Syndrome: MAP2K5, PTPRD, MEIS1, BTBD9
Gallbladder Neoplasms: DCC, CNTN4, KIAA0825
Sexual Dysfunctions, Psychological: ADAMTS19, EPC1, MDGA2, PVALB
Epilepsies, Partial: PTPRD, ZNF385D, ADGRL3, ADCY9
Warfarin: CYP2C9, VKORC1, CYP4F2, CDHR3, CACNA1C, STX4
Intelligence: ZNF365, CNTN4, ELSPBP1, DEPDC5
Blood Viscosity: NKAIN2, RIPOR2, MDGA2
Neurotic Disorders: NKAIN2, FLJ45872, PDE4D, NXPH1, GPC6, MDGA2
Mental Disorders: PTPRN2, COL4A1, MYO18B, ERC2, PHF8, NPAS3
Vascular Calcification: COL4A1, COL4A2, PHACTR1
Temporal Lobe: DDR2, TENM1, SV2C, ANKRD2, NPC1
Hepatitis C, Chronic: DDRGK1, DNASE2B, SLC22A3, DNAAF9, CWH43, EFCAB14, DEPDC5
Cytomegalovirus Vaccines: CD53, AGBL1, TTC7B, FREM2, CRACR2A, MCPH1
Tissue Plasminogen Activator: CCDC146, DPP6, MARCHF1, PRLR, NEGR1, NBEA, SLC9C1
Cornea: COL5A1, FAM13A, MTARC2
Pulmonary Disease, Chronic Obstructive: IREB2, RAB4B, HYKK, ANXA5, FAM13A, PLCE1, CDYL
Apolipoproteins E: TENM1, NKAIN2, SHC4, BORA, PDE4B, SGCZ, MTUS1, AFF3
Luteinizing Hormone: CCNA2, IRS1, USP10, KCNS3, SORCS2, NBEA
Carcinoid Tumor: KIF16B, SLC12A2, FGF12
Attention Deficit and Disruptive Behavior Disorders: KIRREL3, ATP8B1, PKD1L2, PKD1L3, MYRFL, PAWR, RGL1
Clozapine: KIRREL3, PRKAR2B, CDH13, PPARD
Head and Neck Neoplasms: HELQ, ADH1C, ADH1B, NAA25, ADH7
Narcolepsy: CPT1B, TRA, CHKB
Peroxidase: CHST9, TRPC6, SEMA5A, PDE4D, MSRB3, BFSP1, ARHGAP26
Odontogenesis: EDA, RAD51B, MSRB3, IGF2BP1
Homocysteine: CBS, CPS1, MTHFR
lipoprotein A-I [Supplementary Concept]: LPAL2, PLG, LPA
Sphingolipids: CNTNAP4, ZNF101, ATP10D, RAB3IL1, TM4SF5, APOC1P1
Iron-Regulatory Proteins: SLC17A1, TMPRSS6, PCSK7
Phosphatidylcholines: RBFOX1, FGF12, FADS1
Insulin-Like Growth Factor I: KIRREL3, SPOCK2, FOXO3, CYBC1
Sphingomyelins: FADS3, ANKRD30A, SV2B
Anorexia Nervosa: NALF1, NTNG1, LRP2, ZNF804B, AKAP6, VGLL4
Ocular Physiological Phenomena: RGS6, NCEH1, HIVEP3, DMD, CDYL, RSL24D1P11
Dengue Hemorrhagic Fever: RBFOX1, PLCE1, MICB
Stomach Neoplasms: MUC1, CHEK2, PLCE1, PRKAA1, ZBTB20, ZNF202
Cystic Fibrosis: AGTR2, AHRR, SLC8A3
Antipsychotic Agents: EHF, SLC26A9, SLC22A23

Collection: dbGaP
